Organism: Macaca mulatta
Source: Gene Ontology annotations
Aspect: biological process
Evidence codes: IBA biological aspect of ancestor; IEA electronic annotation

Genes annotated directly (3):
- AZIN1 (antizyme inhibitor 1): involved in, IBA; IEA
- AZIN2 (antizyme inhibitor 2): involved in, IEA; IBA
- LOC705256 (antizyme inhibitor 2-like): involved in, IBA

GO term: positive regulation of polyamine transmembrane transport
Any process that activates or increases the frequency, rate or extent of polyamine transmembrane transport.
Identifier: GO:1902269
Synonyms: up regulation of polyamine transmembrane transport; up-regulation of polyamine transmembrane transport; upregulation of polyamine transmembrane transport
Parent terms: is a positive regulation of transmembrane transport; is a regulation of polyamine transmembrane transport
Regulates: positively regulates polyamine transmembrane transport
